Organism: Homo sapiens
Source: Enrichr library DisGeNET
Set type: genes associated with a disease
Resource: https://www.disgenet.org

Genes (45):
ACO1, ALOX12, BAX, CASP1, CCL2, CCR1, CCR5, CD9, CD99, CENPV, CHP1, CSF2, CTSB, CTSC, DCTN3, DYNC1H1, HLA-A, HLA-C, HM13, ICAM1, IFNG, IGF2BP1, IL10, IL15, IL17C,
IL1A, IL1B, IL21, IL22, IL4, IL6, IMMP1L, MICA, MIR132, MT-CO1, PHB2, SOCS3, TFRC, TLR2, TLR4, TLR7, TLR9, TSL, UHRF1, UNC93B1

Gene list: Toxoplasmosis
